# Basal cortex

Organism: Homo sapiens
Source: Enrichr library Jensen COMPARTMENTS
Set type: proteins located in a subcellular compartment
Resource: http://compartments.jensenlab.org/

Genes (21):
- ILK (integrin linked kinase)
- NTRK2 (neurotrophic receptor tyrosine kinase 2)
- APC (APC regulator of Wnt signaling pathway)
- STK11 (serine/threonine kinase 11)
- MYH11 (myosin heavy chain 11)
- CLASRP (CLK4 associating serine/arginine rich protein)
- MAPRE1 (microtubule associated protein RP/EB family member 1)
- NOTCH1 (notch receptor 1)
- PARD3 (par-3 family cell polarity regulator)
- PON1 (paraoxonase 1)
- ANLN (anillin, actin binding protein)
- NUMB (NUMB endocytic adaptor protein)
- BECN1 (beclin 1)
- STAU1 (staufen double-stranded RNA binding protein 1)
- DCTN2 (dynactin subunit 2)
- CAB39 (calcium binding protein 39)
- SCGB1D4 (secretoglobin family 1D member 4)
- SMUG1 (single-strand-selective monofunctional uracil-DNA glycosylase 1)
- CLU (clusterin)
- PHLDB2 (pleckstrin homology like domain family B member 2)
- ITGA3 (integrin subunit alpha 3)
